# 19286929-SuppTable2e

Organism: Homo sapiens
Source: Harmonizome dataset GeneSigDB Published Gene Signatures
Set type: PubMedID
Association: gene-PubMedID associations by PubMedID of publication reporting gene signature
Measurement: association by data aggregation

Genes (54):
- COL1A2 (collagen type I alpha 2 chain)
- WNT3A (Wnt family member 3A)
- MMP16 (matrix metallopeptidase 16)
- COL3A1 (collagen type III alpha 1 chain)
- SERPINI2 (serpin family I member 2)
- CTSC (cathepsin C)
- LUM (lumican)
- ADAMTS20 (ADAM metallopeptidase with thrombospondin type 1 motif 20)
- LOXL1 (lysyl oxidase like 1)
- TGFB2 (transforming growth factor beta 2)
- MATN3 (matrilin 3)
- F5 (coagulation factor V)
- EMILIN1 (elastin microfibril interfacer 1)
- FREM1 (FRAS1 related extracellular matrix 1)
- COL5A1 (collagen type V alpha 1 chain)
- MMP11 (matrix metallopeptidase 11)
- ADAMTS10 (ADAM metallopeptidase with thrombospondin type 1 motif 10)
- COL9A1 (collagen type IX alpha 1 chain)
- HSPG2 (heparan sulfate proteoglycan 2)
- PCOLCE (procollagen C-endopeptidase enhancer)
- ELN (elastin)
- FBN1 (fibrillin 1)
- ADAM19 (ADAM metallopeptidase domain 19)
- COL11A1 (collagen type XI alpha 1 chain)
- MMRN2 (multimerin 2)
- COL18A1 (collagen type XVIII alpha 1 chain)
- LTBP4 (latent transforming growth factor beta binding protein 4)
- EMILIN2 (elastin microfibril interfacer 2)
- MMP14 (matrix metallopeptidase 14)
- KRT23 (keratin 23)
- ADAMTS1 (ADAM metallopeptidase with thrombospondin type 1 motif 1)
- RPTN (repetin)
- SFTPC (surfactant protein C)
- TNFRSF11B (TNF receptor superfamily member 11b)
- HAS2 (hyaluronan synthase 2)
- COL8A1 (collagen type VIII alpha 1 chain)
- COL5A2 (collagen type V alpha 2 chain)
- SERPINH1 (serpin family H member 1)
- COL1A1 (collagen type I alpha 1 chain)
- NPNT (nephronectin)
- CERT1 (ceramide transporter 1)
- PTK2 (protein tyrosine kinase 2)
- HAPLN1 (hyaluronan and proteoglycan link protein 1)
- ADAMTS6 (ADAM metallopeptidase with thrombospondin type 1 motif 6)
- SPON2 (spondin 2)
- FGL2 (fibrinogen like 2)
- SMARCD2 (SWI/SNF related BAF chromatin remodeling complex subunit D2)
- ADAMTS5 (ADAM metallopeptidase with thrombospondin type 1 motif 5)
- COL17A1 (collagen type XVII alpha 1 chain)
- SERPINB7 (serpin family B member 7)
- COL6A3 (collagen type VI alpha 3 chain)
- MMP15 (matrix metallopeptidase 15)
- PRG4 (proteoglycan 4)
- SERPINB1 (serpin family B member 1)

Study: PMID:19286929
Link: http://genesigdb.org/genesigdb/signaturedetail.jsp?signatureId=19286929-SuppTable2e
